Gene set: HP_ABNORMALLY_LOW_PITCHED_VOICE
Species: Homo sapiens
Database: MSigDB 2026.2.Hs, Human Phenotype Ontology
Description: Abnormally low-pitched voice. A persistent (minutes to hours) abnormal decrease in the pitch of the voice for the context or social situation or significantly different from the baseline of the individual. []
Exact source: HP:0010300

Members (14):
BRD4, CFL2, EZH2, GRIN2A, HDAC8, MAU2, NIPBL, NSD1, RAD21, SMC1A, SMC3, SRPX2, SUZ12, TRPS1
